Organism: Homo sapiens
Source: ChEA3 tissue library, osteoblast
Content: genes co-expressed with the factor in samples of this tissue

Co-expressed genes (300):
MAP2K4 PPP1R2 USP15 ZNF480 INTS6 ZNF280D ARL5A PPP4R2 ZNF638 BSPRY PEX13 PIGB TSPAN19 STRN3 BNIP2 ANKRD26 CPN2 PUS7L TRIM33 GPR83 ARIH1 TENT2 CEP85L OTULIN USP45
APPBP2 CSNK1G3 RO60 ATF2 KRABD5 RUFY2 REST KTN1 ZNF780A FAM151B ZNF227 ZNF790 TRIM13 CCDC66 DNAH14 ZNF721 MIER1 ZNF254 WAPL ANGEL2 SLC30A7 EPC1 TECRL ZNF286A AKAP9
CLPX RP11-33B1.1 ZNF426 NAA30 IFT88 CAPZA2 CHIC1 SPATA7 ZNF782 ARFGEF1 EFCAB5 VAPA PMS1 BRWD1 CARNMT1 DCP2 RP11-437B10.1 TBC1D23 ZNF75A ZNF800 ATMIN SNX13 RIC8B ZNF654 ZNF563
PALS2 DDX18P1 GCSAML GDAP2 MIB1 NFATC3 TMEM161B ZNF197 DENND1B BAG4 ANKAR APLF MALT1 ARHGAP12 TRAPPC8 VPS54 PRDM5 RPS4XP5 RP11-484L7.2 DENND4A LIN7C TMEM33 ZNF652 ZCCHC7 SENP5
GOLGA2P11 CYP46A1 ZNF195 CHD9 ZNF451 TRAPPC3L ZNF772 FBXO28 DIS3 EFCAB6 PURA TWF1 CLN5 RLIM DENND2C DYNAP DNAJC24 PLEKHA3 ANGPTL3 RP4-597J3.1 DDHD1 RB1CC1 ZNF717 FLVCR1 ATL3
RP11-453N18.1 NADK2 ZNF28 AP002962.1 VCPIP1 CYP20A1 ZNF91 GPATCH2 STXBP4 AC092881.1 RANBP2 NAPG AP004289.1 RESF1 GTPBP10 TEX35 VMA21 WASHC4 AP5M1 PTPN4 APPL1 BAZ2B BROX SAMTOR ZNF148
SP3 C6orf163 CDC37L1 FRS2 CSPP1 PHF20L1 PIAS2 ZNF564 LARP1B NOTCH2NLA ZBTB41 LRIG2 SHPRH ZMYM4 CRK TTC34 ACSM2B H3C2 RASSF9 RPS6KB1 ATAD2B RICTOR AC000367.1 FBXW7 CLHC1
AGGF1 TIGD1 ZNF680 LMBR1 RIMKLBP2 MS4A6A HYCC2 CMTM6 MAPK9 ATRX TPRXL LNPEP RP11-709A23.2 PCM1 HECA H3C1 GCFC2 LHFPL5 PRPF18 USP9X TOPORS ACSM3 PHF3 TBC1D32 SPATA6L
KIAA0825 ZNF264 ADGB FSD1L PIK3C2A WFDC11 RGSL1 CEP95 BMP2KL ICA1L RBM7 ZBTB35 TRIM23 ZNF252P BTBD1 ZYG11B CFL1P1 H3C11 ZNF813 SMAD5 ZBED6 RP11-147I3.1 PTEN DNAJB14 MED13
CACUL1 OSBPL8 ZNF626 KCNIP4 SNX7 TAS2R18P OPRM1 MYO1H LINS1 TOR1AIP2 ZBTB11 CIBAR1 RBM41 GTF2IP7 USP34 PYGO1 ZNF586 CAPN7 ACOX1 MFN1 NPAT RP11-646I6.3 RP11-578F21.1 SLC22A25 RYK
ZDHHC20 ZZZ3 SPAST RP11-8L18.2 ZNF484 BNIP3P8 ZNF277 ANKRD36 ZNF268 ZNF570 SETX RP11-123C21.3 ANKRD20A19P SCYL3 DMXL1 ZSCAN20 ZKSCAN5 CCDC83 ZNF708 CLLU1 SLC25A51 SCAI RPS15AP6 CHRM5 FBXL4
VPS50 AP000866.1 FAM133B XRN1 ZNF37A ITSN2 H4C11 GK5 AL138479.3 HNRNPLL CSNK1A1 AGO3 HAPSTR1 RP11-2H8.4 ZNF776 SNX14 ENPP7P8 LDHAL6A ITPRID1 H2AC12 ZNF487 POU5F2 RP11-792A8.3 CCDC169 RBM12B

Transcription factor: MTERF1 (mitochondrial transcription termination factor 1)
